# negative regulation of peptidase activity

Organism: Homo sapiens
Source: miEAA, miRPathDB GO Biological process mature

microRNAs (7):
hsa-miR-34a-5p hsa-miR-625-3p hsa-miR-199a-5p hsa-miR-143-3p hsa-miR-451a hsa-miR-145-5p hsa-miR-335-5p
